Organism: Homo sapiens
Source: miEAA, GO Annotations indirect mature

microRNAs (19):
- hsa-miR-147a
- hsa-miR-6882-3p
- hsa-miR-6818-5p
- hsa-miR-4313
- hsa-miR-548az-5p
- hsa-miR-335-5p
- hsa-miR-567
- hsa-miR-297
- hsa-miR-6867-5p
- hsa-miR-7108-3p
- hsa-miR-324-3p
- hsa-miR-223-5p
- hsa-miR-4781-3p
- hsa-miR-6887-3p
- hsa-miR-1913
- hsa-miR-548t-5p
- hsa-miR-1471
- hsa-miR-1292-3p
- hsa-miR-595

microRNA set: CD4-positive or CD8-positive, alpha-beta T cell lineage commitment (GO:0043369)
